# CD4-positive or CD8-positive, alpha-beta T cell lineage commitment (GO:0043369)

Organism: Mus musculus
Source: miEAA, GO Annotations indirect mature

microRNAs (31):
mmu-miR-17-5p mmu-miR-344e-3p mmu-miR-345-3p mmu-miR-410-3p mmu-miR-3106-5p mmu-miR-210-3p mmu-miR-203-3p mmu-miR-149-5p mmu-miR-24-3p mmu-miR-3089-5p mmu-miR-412-3p mmu-miR-126a-5p mmu-miR-463-3p mmu-miR-344d-3p mmu-miR-669o-3p mmu-miR-384-3p mmu-miR-296-3p mmu-miR-1912-3p mmu-miR-669a-3p mmu-let-7b-5p mmu-miR-1199-5p mmu-miR-2183 mmu-miR-546 mmu-miR-669a-3-3p mmu-miR-224-5p
mmu-miR-1195 mmu-miR-703 mmu-miR-1983 mmu-miR-425-5p mmu-miR-1958 mmu-miR-5116
